Organism: Drosophila melanogaster
Source: FlyEnrichr library GO Cellular Component 2018
Set type: genes annotated to a Gene Ontology cellular component

Genes (56):
- Art4 (Arginine methyltransferase 4)
- ash1 (absent, small, or homeotic discs 1)
- ash2 (absent, small, or homeotic discs 2)
- Caf1-55 (Chromatin assembly factor 1, p55 subunit)
- Cfp1 (CXXC finger protein 1)
- CG10366 (uncharacterized protein)
- CG10931 (uncharacterized protein)
- CG12219 (uncharacterized protein)
- CG14282 (uncharacterized protein)
- CG15073 (uncharacterized protein)
- CG1603 (uncharacterized protein)
- CG30020 (uncharacterized protein)
- CG33060 (uncharacterized protein)
- CG3515 (uncharacterized protein)
- CG4282 (uncharacterized protein)
- CG4707 (uncharacterized protein)
- CG6254 (uncharacterized protein)
- CG7368 (uncharacterized protein)
- CG8388 (uncharacterized protein)
- CG9932 (uncharacterized protein)
- corto (corto)
- Dpy-30L1 (Dpy-30-like 1)
- Dpy-30L2 (Dpy-30-like 2)
- E(var)3-9 (Enhancer of variegation 3-9)
- E(z) (Enhancer of zeste)
- esc (extra sexcombs)
- escl (escl)
- gpp (grappa)
- Hcf (Host cell factor)
- HDAC1 (Histone deacetylase 1)
- Jarid2 (Jumonji, AT rich interactive domain 2)
- jing (jing)
- Kdm4A (Lysine demethylase 4A)
- Kdm4B (Lysine demethylase 4B)
- Kdm5 (Lysine demethylase 5)
- kmg (kumgang)
- Lpt (Lost PHDs of trr)
- Mnn1 (Menin 1)
- MRG15 (MORF-related gene 15)
- Ncoa6 (Nuclear receptor coactivator 6)
- nej (nejire)
- Pa1 (PTIP associated 1)
- Pcl (Polycomblike)
- Ptip (PAX transcription activation domain interacting protein)
- pzg (putzig)
- Rbbp5 (Retinoblastoma binding protein 5)
- rgr (regular)
- Sbf (SET domain binding factor)
- Set1 (SET domain containing 1)
- sov (small ovary)
- Su(z)12 (Su(z)12)
- trr (trithorax-related)
- trx (trithorax)
- Utx (Utx histone demethylase)
- Wdr82 (WD repeat domain 82)
- wds (will die slowly)

Gene list: histone methyltransferase complex (GO:0035097)
